Relations of Homo sapiens SLC25A31 in curated interaction databases, through Pathway Commons

SLC25A31 interacts with ADARB1 (BioGRID) [PMID 32433965]; ARHGAP45 (IntAct) [PMID 32203420]; C1orf43 (BioGRID) [PMID 33961781]; C4orf3 (BioGRID) [PMID 33961781]; CCBE1 (BioGRID) [PMID 33961781]; CENPH (BioGRID) [PMID 33961781]; CFTR (IntAct/BioGRID) [PMID 26618866]; CHCHD4 (BioGRID) [PMID 33961781]; CHN1 (IntAct/BioGRID) [PMID 32203420]; CIT (BioGRID) [PMID 31586073]; DNAJB2 (BioGRID) [PMID 33961781]; FBXL3 (BioGRID) [PMID 33961781]; FGF12 (BioGRID) [PMID 33961781]; FRMPD2 (BioGRID) [PMID 33961781]; GGT1 (BioGRID) [PMID 33961781]; HEXIM1 (BioGRID) [PMID 29845934]; HLA-DRB1 (BioGRID) [PMID 33961781]; HLX (BioGRID) [PMID 33961781]; INF2 (BioGRID) [PMID 33961781]; KRT39 (BioGRID) [PMID 33961781]; KRTAP10-8 (IntAct/BioGRID) [PMID 32296183]; LARP7 (BioGRID) [PMID 29845934]; LPAR2 (BioGRID) [PMID 33961781]; LRRCC1 (BioGRID) [PMID 33961781]; MEOX2 (BioGRID) [PMID 32296183].
SLC25A31 interacts with MEPCE (BioGRID) [PMID 29845934]; NGB (BioGRID) [PMID 31405213]; PINK1 (BioGRID) [PMID 33961781]; PPP4C (BioGRID) [PMID 19156129]; PSMB5 (BioGRID) [PMID 33961781]; PTBP3 (BioGRID) [PMID 33961781]; RABIF (BioGRID) [PMID 33961781]; SCN3B (BioGRID) [PMID 33961781]; SEC16B (BioGRID) [PMID 33961781]; SLC31A1 (BioGRID) [PMID 33961781]; TASL (BioGRID) [PMID 33961781]; TBC1D17 (BioGRID) [PMID 33961781]; TFCP2 (BioGRID) [PMID 31501420]; TGFBR2 (BioGRID) [PMID 33961781]; TXNDC2 (BioGRID) [PMID 33961781]; UPK1A (BioGRID) [PMID 33961781]; WWC1 (BioGRID) [PMID 33961781]; YAP1 (BioGRID) [PMID 31501420]; ZC3H10 (BioGRID) [PMID 33961781]; ZC4H2 (BioGRID) [PMID 33961781]; ZDHHC17 (IntAct/BioGRID) [PMID 24705354].